Organism: Homo sapiens
Source: Harmonizome dataset NURSA Protein Complexes
Set type: protein complex
Association: protein-protein complex associations by identification of protein in complex recovered using IP-MS
Measurement: protein complex by immuno-precipitation followed by mass spectrometry

Genes (233):
KIF5B, PSMC3, YBX1, TUBB6, TAGLN2, HNRNPA1, KARS1, PSMB6, PSMA6, TUBB3, HDGF, MARS1, MAGED2, TFRC, PSMD2, ACACA, EEF1G, HSPA8, EIF2B5, YWHAZ, USP14, CAD, NPM1, ZYX, FLNC,
ISYNA1, GSN, PSMD13, MYO1C, CAVIN1, PPP1R12A, ACTBL2, NAP1L1, CCT3, PGAM1, H2AC15, MYH10, IARS1, PCMTD2, HMGCS1, EEF1A1, ATP1A1, HSPA2, WARS1, TKT, RPLP2, JUP, ACTG1, PCNA, DBN1,
TUBA3C, VCL, AKAP12, HNRNPAB, ENO1, PHGDH, EEF1B2P3, ATIC, H2BC17, PSMA3, PSMD4, PCMTD1, LIMA1, EEF2, TCP1, TUBA1C, PKM, UBR4, DYNC1LI2, TUBB4B, PGK2, SEC16A, SMN1, SEC23A, RPS27A,
EHD4, BAG2, AHNAK, PRDX1, TJP2, MED4, LRRC47, HSP90AB1, VCP, PRKDC, YWHAE, DYNC1H1, RANBP1, UNC45A, PGM1, HSPA1A, FASN, GAPDH, IPO9, DCTN2, HSPA9, TUBB1, LDHA, CAP1, RPS3,
RPN1, SCIN, CCT5, MAP7, RPS14, SPTBN1, CKB, ANXA2, VIM, DSP, WNK1, MCM7, RPL12, UBC, SCAMP3, RARS1, PFKL, SLC1A5, RPL3, RDX, TUBB, PGK1, CALM2, MAT2A, MYL6,
PSME3, P4HB, BICD1, KPNB1, HSP90B1, RUVBL2, PDIA6, MTPN, DDB1, LRRFIP1, AFG2A, PSMB1, HSPA5, MYH9, GPC1, DARS1, PAICS, CCT8, CDV3, IQGAP1, HSPA6, SPTAN1, ACTC1, CCAR2, UBQLN2,
CSTA, ATP5F1B, USP5, YWHAG, STIP1, TPD52L2, NASP, TUBA1B, FOXK1, HSP90AA1, ENO3, TMOD3, MYO1E, NACA, LDHB, EIF2S1, YWHAQ, HNRNPU, PSMA1, PFKP, TUBA4A, RPS4X, RUVBL1, PCMT1, AHCY,
IPO7, PDCD6IP, UBA52, MTHFD1, THSD7A, CCT6A, PRDX4, HSPA4, PSME2, TPM1, UBA1, CCT4, PRDX2, PSMD3, PSMC1, BICD2, HSPA1B, HSPA1L, ALDOA, CLTC, FLNA, EHD1, HUWE1, SQSTM1, TPM2,
HNRNPK, ANXA1, GPI, VARS1, ANXA5, TUBB2B, SMC2, PDIA3, ACTN4, RPS19, PSMC6, TPM3, PFKFB2, UBR5, ANXA3, ATP1A2, CCT2, COPS7B, ASS1, EIF3G, TRIM28, EEF1D, YWHAB, FLNB, PTEN,
LIMCH1, EIF4A1, HSPB1, XRCC6, ACLY, EPRS1, PSMD7, RPL29

Set: a-PTEN (WG) (PTEN)
